Neuronal function: transcription factor
Caenorhabditis elegans, WormCat

Genes (7):
- unc-39 (Homeobox protein unc-39)
- unc-30 (Homeobox domain-containing protein;Homeobox protein unc-30)
- ser-5 (G-protein coupled receptors family 1 profile domain-containing protein)
- mec-3 (Mechanosensory protein 3)
- sam-10 (Single-stranded DNA-binding protein homolog sam-10)
- unc-42 (Homeobox protein unc-42)
- unc-86 (Transcription factor unc-86)
